# UDP phosphatase activity

Organism: Candida tropicalis MYA-3404
Source: Gene Ontology annotations
Aspect: molecular function
Evidence codes: IEA electronic annotation

Catalysis of the reaction: UDP + H2O = UMP + phosphate.

Genes annotated directly (1):
- GDA1 (guanosine diphosphatase): enables, IEA

Identifier: GO:0045134
Synonyms: UDP phosphohydrolase activity; uridine-diphosphatase activity
Parent terms: is a nucleoside diphosphate phosphatase activity
